# agoraphobia

Organism: Homo sapiens
Source: Harmonizome dataset GeneRIF Biological Term Annotations
Set type: biological term
Association: gene-biological term associations from literature-supported statements describing functions of genes
Measurement: association by literature curation

A phobic disorder involving the specific anxiety about being in a place or situation where escape is difficult or embarrassing or where help may be unavailable. (Human Disease Ontology, DOID_593)

Genes (7):
- ADORA2A (adenosine A2a receptor)
- CAMKK2 (calcium/calmodulin dependent protein kinase kinase 2)
- HTR1A (5-hydroxytryptamine receptor 1A)
- P2RX7 (purinergic receptor P2X 7)
- SLC6A2 (solute carrier family 6 member 2)
- SLC6A4 (solute carrier family 6 member 4)
- STMN1 (stathmin 1)
